Set: PMC8772445-peerj-10-12776-s002.xlsx-mRNA-MDR-TB Up-Regulated
Species: Homo sapiens
Database: Enrichr library Rummagene signatures
Study: PMC8772445
Set type: gene sets mined from supplementary tables of open-access papers
Resource: https://rummagene.com/

Labelled up (98):
RP2, HEXIM2, AQP2, IFNA21, MBD3L3, OR51B4, KRTAP10-11, NANOS3, FREY1, KRTAP10-12, GAREM2, TXNDC2, KRTAP10-10, GIP, OR52I1, AJM1, IFNA4, ACTRT3, IFNA13, MBD3L4, KRTAP10-4, ATP2C2, KRTAP10-5, KRTAP16-1, NUPR2,
MSC, KRTAP10-1, MBD3L2B, SPRY2, CCL22, OR2T4, CALML5, H2AC19, RAMP2, OR2T5, IFNA17, GALR3, GPRIN2, CCDC184, LRRC10, IFNA6, HES1, OR52D1, IFNA16, KCTD11, RAB39A, SDHAF1, IFNA5, ULBP2, ANKRD63,
ZBTB12, TPBGL, MAFG, KRTAP10-6, ATOH7, HES3, SPINK1, IFNA2, KRTAP10-2, PNMA3, IFNA14, CBY3, MNMIP1, IFNA8, LRRC15, OR2W1, NCS1, ULBP3, SPINK14, GUCA2A, OR2T29, APOA1, KRTAP10-3, MBD3L5, IFNA1,
DCUN1D3, CABLES2, SPINK2, H1-5, IFNA7, TEKTIP1, GINM1, CHST7, TMEM247, THAP4, H2AC18, NXNL1, CCL27, ULBP1, IFNA10, RNF223, KRTAP10-9, PRR19, MBD3L2, TCF24, KRTAP10-8, OR52I2, B3GNT9
